FOXD3 (forkhead box D3)
Homo sapiens, ChEA3 tissue library, cervix

Content: genes co-expressed with the factor in samples of this tissue

Co-expressed genes (300):
CFAP99, CYP4F24P, PNOC, MUC3A, TDH, ZNF727, RNF186, RP11-404P21.9, IGKJ2, OR5BT1P, TRGV1, CADM3, AC131097.4, RSU1P3, NUS1P2, PRSS2, PGAM2, RP11-96C23.11, OR52V1P, HCG22, REG3A, ANTXRLP1, CEACAM20, ACSM5P1, FAM3D,
SAA2-SAA4, LINC02572, RP11-369J21.13, LDC1P, CTD-2285G11.1, RP11-182J1.14, H3P4, AC016582.2, MYBPC1, PARP4P3, FAM238A, RP11-65B7.2, SMIM10L2A, GUCY2C, PRSS51, PGBD4P3, AC130709.1, RP11-141C7.2, IGKJ1, MUC22, RP11-402G3.5, AC055876.1, DEFB109D, MGAM2, CRNN,
RP11-15B24.3, GPR79P, DSG1, RP11-382B18.5, AC005779.2, RP11-343C2.7, RP11-166N6.3, UGT2A3, CSPG4P5, SPDYE18, PRAC2, GPAA1P1, KCNK4, BMS1P21, MYCN, MRPL42P4, RP11-206L10.8, PFN1P4, AC096579.13, PFN1P3, DEFB109A, AC023908.1, OR7E101P, ACR, RP11-1036E20.7,
H3-7, FXYD6-FXYD2, TRBV27, RFLNA, SIGLEC17P, SCGB2A2, GOLGA8M, CFAP47, NRXN1, MRPL35P3, TSSK1B, RP11-433C9.3, DEFB109B, RP11-522B15.6, RAB44, PTP4A1P6, RP11-613H2.1, GRIFIN, IDSP1, ZNF705A, SIGLEC6, UBE2Q2P6, HMGN2P15, AL365273.1, RP11-403P17.5,
RP11-74M13.5, RP11-23J9.7, RP11-885B4.2, PDE4DIPP4, SSPOP, ERICH6, PPP1R2P2, PFN1P10, CDR1, SYT14P1, KRTDAP, KRTAP5-2, RP5-937E21.8, RP4-809F18.1, RP11-574E24.3, FAM90A2P, PLAC9, CH17-385C13.2, CCDC196, NKX6-2, UBE2Q2P11, AC004381.8, RP11-236F9.2, CCDC179, TMEM191B,
RP11-508N22.9, AC213203.1, SHISA6, ACSM1, RP11-123K3.4, OR2A1, RP11-690I21.3, CYP4F25P, INHCAP, TMEM238L, DLGAP2, MIPEPP3, NTF3, ITLN2, RP11-73B2.6, OR5BK1P, CLDN34, ADH1C, ADAM20P1, RP13-33H18.1, CTD-2547E10.6, RP11-343C2.9, FXYD2, PKHD1L1, MS4A15,
RP11-741G21.1, RP11-505K9.4, FOXS1, RP11-481L19.3, RP11-403I13.9, FAM86FP, TTC36, ADAD2, RP11-307N16.6, ACSM5, RP11-231C14.6, KRT1, RP11-266K4.1, TBC1D26, RP11-301M17.1, UBE2Q2P16, RP1-131F15.2, RP11-113C12.4, PAH, YWHAEP7, RP11-303G3.6, IGKJ4, SMIM10L2B, RBBP4P2, UGT2B7,
AC144568.4, CALCB, LINC02881, RAB40AL, RP11-844P9.2, GCSHP3, ADH1A, RNY4P13, CTD-2313N18.7, ABCB1, RP11-81A22.5, AP002884.2, TAS2R12P, HMGB1P35, BP-2171C21.2, RP11-119J18.1, RTL1, CH17-13I23.3, OR5AH1P, CDX1, RP11-322E11.6, FAM90A1, FIGNL2, ANKRD62P1, AC093724.2,
CTD-2666L21.1, CTC-250P20.2, PPP1R2P1, DPYS, PFN1P8, ANKFN1, RPL23AP51, STAB2, MUCL3, MTTP, AC007875.2, IGHE, HMGN2P38, CRHBP, CTD-2104P17.1, RP13-210D15.4, TRIM26BP, HSFY2, RPL13, AC090958.5, HMGN2P35, RP11-98L12.2, ACOT6, SPINK7, RP11-294C11.9,
RP11-403I13.4, AKAP17BP, TSPEAR, TRGV2, GS1-259H13.13, FEZF2, RP11-506K19.1, GLUD1P2, RP11-481L19.2, GLUD1P6, ENPP7P2, TPBGL, LRCOL1, PPP1R2B, ADAMTS19, SMURF2P1, RP11-100G15.10, FMO2, CYP2G1P, ACSM4, KIF28P, FAM187B2P, AC244489.1, RP11-478C6.2, WEE2,
TEX26, TUBA3D, FAM90A12, ADGRF5, TMC3, RP11-848G14.2, IFITM4P, PFN1P6, RP11-1223D19.1, CSPG4P13, LCE3D, XKR7, KCNJ10, CAPN3, AF011889.5, RP11-340E6.1, PDZK1P1, FAM91A3P, ERLEC1P1, LILRP2, PTCHD3P1, SRD5A2, C3orf85, RAB6C-AS1, ALDH3B2,
RP11-144C15.1, RP13-210D15.9, SNX18P26, THBS4, CTD-2207L17.1, RP11-211N8.3, RPL13P6, KRT18P60, RP11-472I20.5, ZNF729, ESRRAP2, RP11-795F19.5, REP15, RP11-402G3.3, RP11-262H14.11, SFTA2, CA3, RP11-84A14.6, BMS1P7, PLGLB2, GPR146, FXYD6, GJA5, VPS11, OR52H2P
